CREB3L1 (cAMP responsive element binding protein 3 like 1)
Homo sapiens, ChEA3 tissue library, heart

Content: genes co-expressed with the factor in samples of this tissue

Co-expressed genes (300):
C11orf24, NDST1, GBA1, PLBD2, GALNT10, PLPPR2, S100A11, SLC35C1, ADAM12, TMEM214, DNASE2, ARF4, DUSP14, MAN2B2, LRP10, LIMA1, LTBP2, SPARC, UCHL1, ITGBL1, TOR1B, ERGIC1, ITGB5, DEGS1, NCSTN,
BTBD19, CDK15, PRAF2, SLC38A12, PLOD3, ALDH1L2, TPST1, PLXNA3, ANXA5, DAP, MEGF6, LAMP1, KDELR3, PDIA5, TCTN3, SLC35B2, SH3BGRL3, MFAP5, B4GALT1, TAGLN, GARS1, APCDD1L, PLK3, TMED3, SEC24D,
PDLIM2, WNK4, MYDGF, COL1A1, TIMP2, FCHSD1, TSHZ3, EXT2, ACTN1, NAGPA, LOX, MAN1B1, APMAP, LOXL1, PLXNB3, SERPINE2, CAP1, RPN2, MUC1, FAP, ANO10, PIGV, MYO1D, MRC2, TMED9,
RECK, RP11-295K3.1, HHIPL1, TOR1A, EDIL3, TBC1D20, NAGLU, HSF2BP, S100A16, DDAH1, RUNX1, ZYX, ULBP1, SMPD1, SCAMP4, MMP14, CARS1, MMP2, PCDH10, COL1A2, PODNL1, BCL2L2-PABPN1, ELOVL1, SEC61A1, CERCAM,
LIMK2, SPRED3, P4HA3, THY1, STIMATE, GBA1LP, CYB561D1, DNAAF8, CALU, DCBLD1, SIDT2, GLIPR1, MICAL1, CDKN2B, RP1-199J3.5, BST1, LAMP2, TMEM268, ADCY7, SLC39A6, MDGA1, PXDC1, NDEL1, ACVR1, RUSC2,
SEMA4F, TCTA, RAB11FIP5, GAS6, P4HB, ITGA11, PI4K2A, EPS8L2, CBLN3, GTF2H1, EVA1A, NPR2, ACTBL2, SPOCK1, RCN3, ARSB, COPZ2, MTX1LP, CLSTN1, CTIF, CTAGE1, RP11-686D22.3, AMIGO2, SLC25A43, GOLGA5,
DEPDC7, DPP4, CYB561, CDC42EP1, AP5Z1, SLC35B3, CLIP3, ADM2, AP1S1, LRP12, PAPSS2, ITGB1P1, DCTD, TIGAR, TIMM8AP1, PPP1R18, BGN, IFITM10, SRPRB, IBSP, ELF4, GLMP, ARSA, DNAI3, AVEN,
RRBP1, FAM3C2P, MGAT4B, ATL1, CCIN, IDUA, AC093162.5, CALD1, SLC2A10, SRPRA, ITGA5, PRAG1, PIEZO1, SNX33, BACE2, EMP3, TAF7L, TTC7A, ACTN4, PIGG, ASPHD1, MYL12B, GALNS, C5orf46, PIGZ,
RP11-438L7.3, RPL29P19, IKBIP, CTTN, CAPN2, ANXA2, CNOT6LP1, LRRC8E, MYH13, COLGALT1, FN1, PDIA3, VOPP1, NNMT, RNF121, CD44, CSRP1, CCL26, CLPTM1L, SLC39A11, OXTR, TREX2, RP11-115L11.1, EHD2, PLOD1,
P4HA2, CEP170B, THBS1, LBHD1, CARM1LP, LASP1, SYNC, RP1-130H16.18, FGFRL1, RNF41, QSOX1, PPME1, GLT8D1, FKBP14, CNN3, TPM4, SLC31A1, CGREF1, GPX8, UBE2Z, TM7SF3, MPZL1, FANK1, ABHD4, CTSA,
SRM, CNST, ZFYVE1, RP11-686D22.7, ROS1, FICD, EXT1, GPR108, CFAP157, RP11-33O4.2, AC234582.1, MARVELD1, PDCD1LG2, PON2, P3H3, AP2S1, ARPC3, TRIM62, PRPS1, DPAGT1, KRT87P, CDH10, FTH1, ECM1, ERLEC1,
ITGB1, SLC22A23, FKBP10, EFEMP2, LTBR, GALNT2, SUMF2, CARD9, ABCC1, CKAP4, ORMDL3, KIF3B, AKT1S1, ARFIP2, MAPK3, PXDN, PSG5, BHLHE41, ACLY, ZNF804A, MMP17, GSDME, DHCR7, KRT7, VASN
